Organism: Homo sapiens
Source: Harmonizome dataset TISSUES Curated Tissue Protein Expression Evidence Scores
Set type: tissue
Association: protein-tissue associations by integrating evidence from manual literature curation
Measurement: association by literature curation

Genes (100):
ACSL5, AHCYL2, ANKRD49, ARHGAP8, ARHGEF38, ASAP3, ATP2B1, B3GNT6, BANK1, BTNL3, C14orf119, CCHCR1, CDC42EP4, CDHR3, CEACAM7, CERS6, CES3, CHN2, CIDEB, COG4, CREB3L3, DCAF10, DENND1C, DHX35, DOCK10,
ELP6, FAM111A, FAM13A, FBXL12, GDPD2, GPATCH4, HCK, HDAC11, HHLA2, HKDC1, IL17RE, KRT24, LRRFIP2, MAGI3, MARCHF1, MEP1B, MEPCE, METTL25, MFN1, MFSD11, MGAM, MICAL1, MLLT6, MS4A12, MUC12,
MUC3A, MUC4, NABP1, ODAPH, P4HTM, PAG1, PAQR5, PEX26, PGPEP1, PID1, PIGG, PLA2G2A, POF1B, PPP1R11, PPP1R14D, PPP4R3A, PRDM10, PRRC2C, PYCARD, PYY, RHOF, RNF186, RNF20, SCN5A, SLC13A1,
SLC38A12, SLITRK6, SP110, ST13, STAP2, SUSD2, TADA3, TASP1, TERF2IP, TM4SF20, TMEM134, TMEM214, TMEM260, TMIGD1, TOR4A, TRMO, TRMT1, TTC38, VIRMA, VPS35, VSIG10, WDR55, YTHDF1, ZDHHC7, ZNF3

Set: intestinal mucosa
The surface lining of the intestines where the cells absorb nutrients. (BRENDA Tissue and Enzyme Source Ontology, BTO_0000642)
